# regulation of lysosomal membrane permeability

Organism: Gallus gallus
Source: Gene Ontology annotations
Aspect: biological process
Evidence codes: IBA biological aspect of ancestor

Any process that modulates the frequency, rate or extent of the passage or uptake of molecules by the lysosomal membrane.

Genes annotated directly (2):
- LAPTM4A (lysosomal protein transmembrane 4 alpha): involved in, IBA
- LAPTM5 (lysosomal protein transmembrane 5): involved in, IBA

Identifier: GO:0097213
Synonyms: regulation of lysosome membrane permeability
Parent terms: is a regulation of membrane permeability
Child terms with annotated genes: positive regulation of lysosomal membrane permeability (1)
